Organism: Drosophila melanogaster
Source: Alliance of Genome Resources disease annotations
Evidence codes: IEA electronic annotation

Associated genes (1):
- ND-30 (NADH dehydrogenase (ubiquinone) 30 kDa subunit): implicated via orthology, IEA based on NDUFS3 (Hsa)

Disease: nuclear type mitochondrial complex I deficiency 8
A nuclear type mitochondrial complex I deficiency that has material basis in homozygous or compound heterozygous mutation in the NDUFS3 gene on chromosome 11p11.2.
Identifier: DOID:0112081
Synonyms: MC1DN8; NDUFS3-RELATED CONDITION
Parent terms: is a autosomal recessive disease; is a nuclear type mitochondrial complex I deficiency
